Organism: Homo sapiens
Source: RegNetwork

Targets (11):
- ACTL6A (actin like 6A)
- ACTL6B (actin like 6B)
- ARID1B (AT-rich interaction domain 1B)
- BRCA1 (BRCA1 DNA repair associated)
- ESR1 (estrogen receptor 1)
- KHDRBS1 (KH RNA binding domain containing, signal transduction associated 1)
- MECP2 (methyl-CpG binding protein 2)
- NR3C1 (nuclear receptor subfamily 3 group C member 1)
- PHB1 (prohibitin 1)
- PRPF6 (pre-mRNA processing factor 6)
- SS18 (SS18 subunit of BAF chromatin remodeling complex)

Regulator: SMARCA2 (SWI/SNF related BAF chromatin remodeling complex subunit ATPase 2)
